# CDK14

Organism: Homo sapiens
Source: miEAA, NPInter mature

microRNAs (21):
- hsa-miR-1272
- hsa-miR-140-3p
- hsa-miR-150-3p
- hsa-miR-154-3p
- hsa-miR-193b-3p
- hsa-miR-297
- hsa-miR-3123
- hsa-miR-3149
- hsa-miR-374b-3p
- hsa-miR-384
- hsa-miR-4282
- hsa-miR-455-3p
- hsa-miR-485-3p
- hsa-miR-487a-3p
- hsa-miR-513a-3p
- hsa-miR-526b-3p
- hsa-miR-548c-3p
- hsa-miR-548m
- hsa-miR-549a-3p
- hsa-miR-577
- hsa-miR-580-3p
